Organism: Homo sapiens
Source: Enrichr library COMPARTMENTS Curated 2025
Set type: proteins located in a subcellular compartment
Resource: https://compartments.jensenlab.org/Search

Genes (17):
TRAPPC1, TRAPPC10, TRAPPC11, TRAPPC12, TRAPPC13, TRAPPC14, TRAPPC2, TRAPPC2L, TRAPPC3, TRAPPC3L, TRAPPC4, TRAPPC5, TRAPPC6A, TRAPPC6B, TRAPPC8, TRAPPC9, ZNF547

Set: TRAPP COMPLEX
